Deglutition Disorders
Homo sapiens, Enrichr library PhenGenI Association 2021

Set type: genes mapped to variants associated with a trait
Resource: https://www.ncbi.nlm.nih.gov/gap/phegeni

Genes (22):
AKR1B10P2, ARHGEF28, BAZ2B, CHMP4B, CRMP1, ENC1, FAM32DP, FGFR2, KIAA0513, KRT18P32, LINC00547, LINC01082, LINC01153, LINC01425, MIPEPP2, MIR1269A, MIR6774, NDE1P1, PRMT6, RPL6P10, TTC23L, ZDHHC7
